Organism: Mus musculus
Source: Mouse Genome Informatics, Mammalian Phenotype annotations of single-gene genotypes

Genes whose perturbation gives this phenotype (11):
- Tnfrsf13b (tumor necrosis factor receptor superfamily, member 13b): Tnfrsf13b<tm1Vmd>/Tnfrsf13b<tm1Vmd> PMID:12594954
- Ren1 (renin 1 structural): Ren1<tm3Gom>/Ren1<tm3Gom> PMID:14563659
- Rrm2b (ribonucleotide reductase M2 B (TP53 inducible)): Rrm2b<Gt(OST85254)Lex>/Rrm2b<Gt(OST85254)Lex> PMID:15723268
- Nphs1 (nephrosis 1, nephrin): Nphs1<Gt(pT1Betageo)1Ruiz>/Nphs1<Gt(pT1Betageo)1Ruiz> PMID:12039988
- Ptgs2 (prostaglandin-endoperoxide synthase 2): Ptgs2<tm1Jed>/Ptgs2<tm1Jed> PMID:11115063; Ptgs2<tm1Unc>/Ptgs2<tm1Unc> PMID:11115063
- Fgl2 (fibrinogen-like protein 2): Fgl2<tm1Pam>/Fgl2<tm1Pam> PMID:18097026
- Mas1 (MAS1 proto-oncogene, G protein-coupled receptor): Mas1<tm1Bdr>/Mas1<tm1Bdr> PMID:19262461
- Man2c1 (mannosidase, alpha, class 2C, member 1): Man2c1<tm1.1Tbec>/Man2c1<tm1.1Tbec> PMID:24550399
- Clu (clusterin): Clu<tm1Jakh>/Clu<tm1Jakh> PMID:11865066
- Nos3 (nitric oxide synthase 3, endothelial cell): Nos3<tm1Unc>/Nos3<tm1Unc> PMID:19036847
- Col4a3 (collagen, type IV, alpha 3): Col4a3<tm1Dec>/Col4a3<tm1Dec> PMID:8956999

Phenotype: renal glomerulus fibrosis
formation of fibrous tissue in the renal glomerulus as a result of repair or a reactive process
Identifier: MP:0011377
Synonyms: fibrotic glomerular capillaries; fibrotic glomeruli; kidney glomerular fibrosis; kidney glomerulus fibrosis; renal glomerular fibrosis
Parent terms: is a renal fibrosis; is a abnormal renal glomerulus morphology
